GO term: mitotic centrosome separation
Species: Drosophila melanogaster
Database: Gene Ontology annotations
Description: Separation of duplicated centrosome components at the beginning of mitosis. The centriole pair within each centrosome becomes part of a separate microtubule organizing center that nucleates a radial array of microtubules called an aster. The two asters move to opposite sides of the nucleus to form the two poles of the mitotic spindle.
Identifier: GO:0007100
Parent terms: is a centrosome separation; is a mitotic cell cycle process; part of mitotic nuclear division
Aspect: biological process
Evidence codes: IBA biological aspect of ancestor; IGI genetic interaction; IMP mutant phenotype

Genes annotated directly (7):
- aurA (aurora A): involved in, IMP PMID:7720077
- Cep135 (Centrosomal protein 135kDa): involved in, IMP PMID:24954048
- Invadolysin (invadolysin): involved in, IMP PMID:15557119
- Klp61F (Kinesin-like protein at 61F): involved in, IGI with ncd PMID:10559864; IMP PMID:10559864
- Klp67A (Kinesin-like protein at 67A): involved in, IMP PMID:13679514
- ncd (non-claret disjunctional): involved in, IGI with Klp61F PMID:10559864; IMP PMID:10559864
- nudE (nudE): involved in, IBA
